Organism: Homo sapiens
Source: Harmonizome dataset COMPARTMENTS Text-mining Protein Localization Evidence Scores
Set type: cellular component
Association: protein-cellular component associations from automated text-mining of biomedical literature
Measurement: association by text-mining

Genes (10):
- TDRKH (tudor and KH domain containing)
- PIWIL4 (piwi like RNA-mediated gene silencing 4)
- TDRD1 (tudor domain containing 1)
- TDRD9 (tudor domain containing 9)
- MAEL (maelstrom spermatogenic transposon silencer)
- DDX4 (DEAD-box helicase 4)
- XRN1 (5'-3' exoribonuclease 1)
- PIWIL1 (piwi like RNA-mediated gene silencing 1)
- DCP1A (decapping mRNA 1A)
- DDX6 (DEAD-box helicase 6)

Gene set: pip-body
A P granule that contains the PIWIL4-TDRD9 module, a set of proteins that act in the secondary piRNA pathway. (Gene Ontology, GO_0071547)
